Gene set: TG(20:0/18:3(6Z,9Z,12Z)/20:2n6)
Species: Homo sapiens
Database: Harmonizome dataset HMDB Metabolites of Enzymes
Link: http://www.hmdb.ca/metabolites/HMDB45906
Set type: metabolite
Association: protein-metabolite associations by manual literature curation
Measurement: association by literature curation

Genes (34):
- APOA1 (apolipoprotein A1)
- APOA4 (apolipoprotein A4)
- APOA5 (apolipoprotein A5)
- APOB (apolipoprotein B)
- APOC3 (apolipoprotein C3)
- APOE (apolipoprotein E)
- CD36 (CD36 molecule (CD36 blood group))
- CEL (carboxyl ester lipase)
- CES1 (carboxylesterase 1)
- CETP (cholesteryl ester transfer protein)
- CPT1A (carnitine palmitoyltransferase 1A)
- CPT1B (carnitine palmitoyltransferase 1B)
- CPT2 (carnitine palmitoyltransferase 2)
- DGAT1 (diacylglycerol O-acyltransferase 1)
- DGAT2 (diacylglycerol O-acyltransferase 2)
- LIPA (lipase A, lysosomal acid type)
- LIPC (lipase C, hepatic type)
- LIPE (lipase E, hormone sensitive type)
- LIPF (lipase F, gastric type)
- LIPG (lipase G, endothelial type)
- LPL (lipoprotein lipase)
- MGLL (monoglyceride lipase)
- MOGAT1 (monoacylglycerol O-acyltransferase 1)
- MOGAT2 (monoacylglycerol O-acyltransferase 2)
- MOGAT3 (monoacylglycerol O-acyltransferase 3)
- MTTP (microsomal triglyceride transfer protein)
- P4HB (prolyl 4-hydroxylase subunit beta)
- PLB1 (phospholipase B1)
- PNLIP (pancreatic lipase)
- PNLIPRP1 (pancreatic lipase related protein 1)
- PNLIPRP2 (pancreatic lipase related protein 2 (gene/pseudogene))
- PNPLA3 (patatin like domain 3, 1-acylglycerol-3-phosphate O-acyltransferase)
- PNPLA4 (patatin like domain 4, phospholipase and triacylglycerol lipase)
- SLC27A1 (solute carrier family 27 member 1)
